rRNA methylation
Schizosaccharomyces pombe, Gene Ontology annotations

The posttranscriptional addition of methyl groups to specific residues in an rRNA molecule.

Identifier: GO:0031167
Parent terms: is a rRNA modification; is a RNA methylation
Child terms with annotated genes: rRNA 2'-O-methylation (6); rRNA base methylation (5)
Aspect: biological process
Evidence codes: IBA biological aspect of ancestor; IC inferred by curator; IEA electronic annotation; IGI genetic interaction; ISS sequence or structural similarity

Genes annotated directly (4):
- bmt2 (rRNA (adenine) methyltransferase Bmt2): involved in, IC
- mrm1 (ribose methyltransferase): involved in, IEA; ISS
- rrp8 (rRNA methyltransferase Rrp8): involved in, IGI with SGD:S000002490 PMID:30093689; IEA
- spb1 (rRNA methyltransferase Spb1): involved in, IEA; IBA

Genes annotated directly: involved in, IBA (5):
- cdh1 (SSU rRNA dimethylase)
- fib1 (fibrillarin)
- mrm2 (2' O-ribose methyltransferase Mrm2)
- mrm202 (2' O-ribose methyltransferase Mrm2-like protein)
- SPOM_SPBC4.02C (rRNA methyltransferase)

Further genes annotated to more specific terms (8):
- bmt5 (rRNA (uridine-N3-)-methyltransferase Bmt5)
- bud23 (S-adenosylmethionine-dependent methyltransferase)
- mra1 (18S rRNA pseudouridine methyltransferase Mra1)
- nop2 (RNA methyltransferase Nop2)
- nop56 (U3 snoRNP protein Nop56)
- nop58 (U3 snoRNP protein Nop58)
- rcm1 (rRNA methyltransferase)
- snu13 (U3 snoRNP-associated protein Snu13)
